microRNA: mmu-miR-7020-5p
Species: Mus musculus
Database: DIANA-TarBase v9

Targets supported by HITS-CLIP (1):
Zfp217
